oculocutaneous albinism type 1B
Homo sapiens, GenCC gene-disease validity submissions

Identifier: MONDO:0011749

Genes (1):
- TYR (tyrosinase): supportive (autosomal recessive, Orphanet) PMID:20301345; strong (autosomal recessive, PanelApp Australia)
